# distal medullary amacrine neuron Dm5

Organism: Drosophila melanogaster
Source: Alliance of Genome Resources curated wild-type expression

Distal medullary wide-field amacrine neuron that has a moderately broad, fine terminal arborization in layers M4-6. It is a glutamatergic neuron (Raghu and Borst, 2011).

Genes expressed here (2):
- Dll (Distal-less): (adult stage, in situ reporter) PMID:18403201
- VGlut (Vesicular glutamate transporter): (adult stage, in situ reporter) PMID:21573163

Identifier: FBbt:00003772
Synonyms: Dm5
Parent terms: is a distal medullary amacrine neuron; is a adult glutamatergic neuron; is a optic lobe wide-field columnar neuron
